Organism: Rattus norvegicus
Source: Gene Ontology annotations
Aspect: biological process
Evidence codes: IEA electronic annotation; ISO sequence orthology; ISS sequence or structural similarity

Genes annotated directly (6):
- Aadac (arylacetamide deacetylase): involved in, ISO
- Abcg2 (ATP binding cassette subfamily G member 2): involved in, IEA
- Abcg3l3 (ATP-binding cassette, subfamily G (WHITE), member 3-like 3): involved in, IEA
- Ces2h (carboxylesterase 2H): involved in, ISO
- Pcsk1n (proprotein convertase subtilisin/kexin type 1 inhibitor): involved in, IEA; ISS; ISO
- Ugt1a5 (UDP glucuronosyltransferase family 1 member A5): involved in, ISO

Further genes annotated to more specific terms (147):
Slc47a2 Atp7a Pgp Adk Apom Adh4 Ptgs1 Slc17a3 Clybl Slc11a1 Gpx7 Slc30a1 Txnrd3 Gstk1 Aldh3a1 Aldh1b1 Apoe Adh5 Alox5ap Sesn2 Aifm2 Muc2 Akr1a1 Gpx5 Oscp1
Aldh1a1 Nos3 Srxn1 Park7 Gsto2 Clic2 Gstz1 Slc29a4 Tp53inp1 Mgst1 Mgst3l1 Mt3 Tpo Gsta1 Mtarc2 Gpx8 Mapda Atp7b Akr1b10 Akr1b15 Gstt1 Prdx1l1 Esd Gsta2 ENSRNOG00000069013
Tst Clic1 Hagh Pxdn Gsta5 Gpx6 Ccs Slc47a1 Ubiad1 Prxl2a Hbb-b1 Ptgs2 Gstm1 Gsta3 Abcb1a Gstm7 Rdh12 Akr7a3 Gpx2 Abcg3l2 Slc22a2 Prdx2 Txnrd1 Sesn1 Pnkd
Gsto1 Gpx4 Sucla2 Abcb6 Prdx5 Gpx3 Aldh2 Mtarc1 Mt1a Ralbp1 Rdh11 Lpo Aqp8 Fancc Sod3 Prdx4 Selenot Gstm2 Hba-a1 Slc39a8 Mgst3 Mb Cygb Cat Ambp
Gstm5 Duox2 Cp Rab29 Mt4 Fabp1 Gsr Gatd1 Ltc4s Nnt Txn1 Akr7a2 Slc30a10 Ptges Prdx6 Prkce Prdx1 Slc22a3 Prdx3 Epx Suclg1 Haghl Lancl1 Gstp1 Nqo1
Abcc1 Gbp6 Abcc2 Gpx1 Sod2 Gstt2 Sod1 Gstt3 Txnrd2 Nfe2l2 Apoa4 Txndc2 Slc22a18 Abcg3l4 Mt2 Selenos Nxn Aqp9 Rab40b Mpo Hba-a2 Mgst2

GO term: detoxification
Any process that reduces or removes the toxicity of a toxic substance. These may include transport of the toxic substance away from sensitive areas and to compartments or complexes whose purpose is sequestration of the toxic substance.
Identifier: GO:0098754
Parent terms: is a biological_process; part of response to toxic substance
Child terms with annotated genes: toxin catabolic process (5); detoxification of nitrogen compound (7); detoxification of inorganic compound (20); detoxification of arsenic-containing substance (1); cellular detoxification (124); xenobiotic detoxification by transmembrane export across the plasma membrane (10)
